Organism: Homo sapiens
Source: Harmonizome dataset HMDB Metabolites of Enzymes
Set type: metabolite
Association: protein-metabolite associations by manual literature curation
Measurement: association by literature curation

Genes (34):
- CES1 (carboxylesterase 1)
- APOC3 (apolipoprotein C3)
- APOB (apolipoprotein B)
- LIPE (lipase E, hormone sensitive type)
- MOGAT1 (monoacylglycerol O-acyltransferase 1)
- PNPLA3 (patatin like domain 3, 1-acylglycerol-3-phosphate O-acyltransferase)
- SLC27A1 (solute carrier family 27 member 1)
- DGAT1 (diacylglycerol O-acyltransferase 1)
- APOA4 (apolipoprotein A4)
- CPT1B (carnitine palmitoyltransferase 1B)
- APOE (apolipoprotein E)
- CD36 (CD36 molecule (CD36 blood group))
- P4HB (prolyl 4-hydroxylase subunit beta)
- APOA5 (apolipoprotein A5)
- MOGAT3 (monoacylglycerol O-acyltransferase 3)
- MTTP (microsomal triglyceride transfer protein)
- LIPF (lipase F, gastric type)
- LIPG (lipase G, endothelial type)
- MOGAT2 (monoacylglycerol O-acyltransferase 2)
- MGLL (monoglyceride lipase)
- LPL (lipoprotein lipase)
- CPT1A (carnitine palmitoyltransferase 1A)
- CPT2 (carnitine palmitoyltransferase 2)
- PNLIPRP1 (pancreatic lipase related protein 1)
- PNPLA4 (patatin like domain 4, phospholipase and triacylglycerol lipase)
- PLB1 (phospholipase B1)
- DGAT2 (diacylglycerol O-acyltransferase 2)
- APOA1 (apolipoprotein A1)
- PNLIP (pancreatic lipase)
- CETP (cholesteryl ester transfer protein)
- LIPA (lipase A, lysosomal acid type)
- LIPC (lipase C, hepatic type)
- PNLIPRP2 (pancreatic lipase related protein 2 (gene/pseudogene))
- CEL (carboxyl ester lipase)

Gene set: TG(14:1(9Z)/20:3n6/24:1(15Z))
Link: http://www.hmdb.ca/metabolites/HMDB48145
